microRNA set: TBCK
Species: Homo sapiens
Database: miEAA, miRTarBase mature

microRNAs (24):
- hsa-miR-6740-5p
- hsa-miR-3941
- hsa-miR-6736-5p
- hsa-miR-223-5p
- hsa-miR-6729-3p
- hsa-miR-6780b-3p
- hsa-miR-337-3p
- hsa-miR-202-5p
- hsa-miR-362-3p
- hsa-miR-4701-3p
- hsa-miR-603
- hsa-miR-567
- hsa-miR-6741-5p
- hsa-miR-335-5p
- hsa-miR-3924
- hsa-miR-1262
- hsa-miR-4436b-5p
- hsa-miR-329-3p
- hsa-miR-6867-5p
- hsa-miR-8485
- hsa-miR-297
- hsa-miR-1284
- hsa-miR-574-5p
- hsa-miR-4789-5p
